Gene set: BCL2
Organism: Homo sapiens
Source: Harmonizome dataset Hub Proteins Protein-Protein Interactions
Set type: hub protein
Association: protein-hub protein associations from aggregated protein-protein interaction data
Measurement: association by data aggregation
B-cell CLL/lymphoma 2. This gene encodes an integral outer mitochondrial membrane protein that blocks the apoptotic death of some cells such as lymphocytes. Constitutive expression of BCL2, such as in the case of translocation of BCL2 to Ig heavy chain locus, is thought to be the cause of follicular lymphoma. Two transcript variants, produced by alternate splicing, differ in their C-terminal ends. [provided by RefSeq, Jul 2008] (NCBI Entrez Gene Database, 596)
Link: http://www.ncbi.nlm.nih.gov/gene/596

Genes (108):
ABLIM1, ATP2A2, AVEN, BAD, BAG1, BAG3, BAG4, BAK1, BAX, BBC3, BCAP31, BCL2, BCL2L1, BCL2L10, BCL2L11, BCL2L14, BCLAF1, BECN1, BFAR, BID, BIK, BLID, BLK, BMF, BNIP1,
BNIP2, BNIP3, BNIP3L, BNIPL, CAPN2, CASP2, CASP3, CASP8, CDK1, CDK2, CDK5, CPT1A, CYCS, DYNLL1, DYNLRB2, EPHB2, FKBP8, GSK3B, HRAS, HRK, HSPA1A, HSPA1B, IKZF3, IRS1, IRS2,
ITM2B, ITPR1, KRAS, LGALS3, MAPK1, MAPK10, MAPK11, MAPK14, MAPK3, MAPK8, MAPK9, MCL1, MOAP1, MYC, MYD88, NLRP1, NMT2, NR4A1, NRAS, PARP1, PIN1, PKMYT1, PMAIP1, PML, PPP1CA,
PPP1CB, PPP1CC, PPP2CA, PPP2R5A, PPP2R5C, PPP3CA, PPP3R1, PRKACA, PRKCA, PRNP, PSEN1, PTPA, PXN, RAD9A, RAF1, RRAS, RTN4, SERPINB8, SF1, SIVA1, SMN1, SOD1, SPIN1, SPNS1, TICAM1,
TMBIM6, TOMM20, TP53, TP53AIP1, TP53BP2, UBC, VDAC1, VRK2
